anomalous pulmonary venous return
Homo sapiens, Harmonizome dataset HPO Gene-Disease Associations

A developmental defect characterized by abnormal connection of or more pulmonary veins to the superior or inferior vena cava, the right atrium, or the coronary sinus, resulting in a left-to-right shunt of oxygenated blood. (Human Phenotype Ontology, HP_0010772)

Link: http://compbio.charite.de/hpoweb/showterm?id=HP:0010772
Set type: phenotype
Association: gene-phenotype associations by mapping disease genes to disease phenotypes
Measurement: association by data aggregation

Genes (8):
- DHCR24 (24-dehydrocholesterol reductase)
- DLL3 (delta like canonical Notch ligand 3)
- GDF1 (growth differentiation factor 1)
- HES7 (hes family bHLH transcription factor 7)
- LFNG (LFNG O-fucosylpeptide 3-beta-N-acetylglucosaminyltransferase)
- MESP2 (mesoderm posterior bHLH transcription factor 2)
- TBX5 (T-box transcription factor 5)
- WT1 (WT1 transcription factor)
